GO term: G protein-coupled neurotensin receptor activity
Species: Danio rerio
Database: Gene Ontology annotations
Description: Combining with the tridecapeptide neurotensin to initiate a G-protein mediated change in cell activity. A G-protein is a signal transduction molecule that alternates between an inactive GDP-bound and an active GTP-bound state.
Identifier: GO:0016492
Synonyms: G protein coupled neurotensin receptor activity; G-protein coupled neurotensin receptor activity; neurotensin receptor activity, G protein coupled; neurotensin receptor activity, G-protein coupled
Parent terms: is a neuropeptide receptor activity
Aspect: molecular function
Evidence codes: IEA electronic annotation

Genes annotated directly (1):
- ntsr1 (neurotensin receptor 1 (high affinity)): enables, IEA
